# positive regulation of attachment of mitotic spindle microtubules to kinetochore

Organism: Homo sapiens
Source: miEAA, miRPathDB GO Biological process mature

microRNAs (2):
hsa-miR-30c-5p, hsa-miR-30a-3p
